Organism: Homo sapiens
Source: Harmonizome dataset COSMIC Cell Line Gene Mutation Profiles
Set type: cell line
Association: gene-cell line associations by mutation of gene in cell line
Measurement: gene mutation by data aggregation

Genes (197):
CCDC144CP, SLC45A1, ASPHD1, EP400P1, NIBAN1, RCOR1, PPP2R5C, NDUFV1, BDP1, POLRMT, TTLL9, UGT2A1, CIB4, ASXL3, ADAT1, DMRT2, DEUP1, ATP2B2, ITGA8, SYCP2L, LPAR3, LHX2, ALPL, FMO6P, CASKIN1,
MYH13, VPREB3, SLC30A2, LILRB4, HPSE, CELSR2, PDE4DIP, CHN2, MTMR11, MORN1, DMXL1, MYL3, MUC4, COL13A1, LOXHD1, ANKS1A, FOS, AMIGO2, KCNMA1, TMCC2, VWA5A, POU4F2, BANK1, GNAQ, TOX4,
DLL1, TRIM49, FBXO33, GLS2, ABLIM3, HYDIN, POLR1A, TRRAP, MAN1B1, LIMS1, SLC6A6, FOXD4L1, IL17RA, SPTBN5, FAT2, OR8B4, PARP9, NCOA2, PTBP1, PCDHB6, MAGEA12, PTPRN2, NCOA3, SLC5A4, ACSBG2,
NUP160, DCAF12L2, ANKRD31, OSBP2, NFATC1, INTS8, MUC5AC, RHBDF1, TCP11L1, LARGE2, TRIP12, CCDC138, MGA, CAND2, ADAMTS17, CHCHD4, ZZZ3, GOLGA4, PRR14L, KRT10, LAMB4, ZNF536, CDAN1, SLIT2, MUC5B,
TECRL, LRRK2, XDH, THSD7B, BAZ1A, CEACAM3, RPS29, SLC15A4, PCDHA3, GUCY2C, EIF1AD, GNL2, GABRD, CLDN19, SIPA1L2, RETREG2, FUS, TYRP1, GOLT1A, NOS3, EOMES, ALOX12B, MYO5B, RAB40AL, GAL3ST4,
NEDD4, SNN, TNXB, IFI35, CFHR5, SCN9A, KCNA10, ZNF837, ITIH5, RALBP1, ADAMTSL2, NEB, ZNF385B, KIN, NBR1, ZNF135, ADCY3, DCLRE1A, LRRIQ1, CTNND1, OR1B1, PHLPP2, SS18, GRAMD2B, PSD3,
SMARCC2, CFLAR, GEMIN5, ZNF616, ABI3BP, ADGRF4, MUC20, LMCD1, LOXL4, SLC71A3P, LHX8, KIAA1671, WDR6, COG7, STRN4, AHNAK2, SERPINB7, FGF14, WDR70, SHANK3, SOX21, PMFBP1, PARP14, AGRN, SETD6,
USP45, PTPN6, KMT2A, ANKAR, ADGRV1, CDH15, ABCA5, CARM1, PRDM14, EDC4, GCC2, CCDC90B, GAN, EHBP1, CARMIL1, ARHGAP23, WIZ, CLIP4, MAN2B2, MUSK, OSBPL10, INTS7

Gene list: RPMI-6666
disease: Hodgkins disease (Cell Line Ontology, CLO_0008870)
